spondyloepiphyseal dysplasia, kondo-fu type
Homo sapiens, GenCC gene-disease validity submissions

Identifier: MONDO:0032721

Genes (1):
- MBTPS1 (membrane bound transcription factor peptidase, site 1): moderate (autosomal recessive, Ambry Genetics); definitive (autosomal recessive, ClinGen) PMID:30046013 PMID:32420688; moderate (autosomal recessive, Illumina) PMID:14612568 PMID:18025304; strong (autosomal recessive, Labcorp Genetics (formerly Invitae)) PMID:30046013 PMID:32420688; 1 more
